# epithelial cell maturation (GO:0002070)

Organism: Mus musculus
Source: miEAA, GO Annotations indirect mature

microRNAs (76):
mmu-miR-3059-5p mmu-miR-466i-5p mmu-miR-149-5p mmu-miR-126a-3p mmu-miR-101a-3p mmu-miR-20b-5p mmu-miR-30b-5p mmu-miR-384-5p mmu-miR-466e-5p mmu-miR-30d-5p mmu-miR-3102-3p mmu-miR-26a-5p mmu-miR-15a-5p mmu-miR-3109-3p mmu-miR-467f mmu-miR-466j mmu-miR-1949 mmu-miR-106a-5p mmu-miR-802-5p mmu-miR-690 mmu-miR-669m-5p mmu-miR-16-5p mmu-miR-466f-3p mmu-miR-3063-3p mmu-miR-101b-3p
mmu-miR-1187 mmu-miR-3082-3p mmu-miR-466p-5p mmu-miR-144-3p mmu-miR-329-3p mmu-miR-340-5p mmu-miR-30c-5p mmu-miR-466l-5p mmu-miR-466n-5p mmu-miR-381-3p mmu-miR-1b-5p mmu-miR-741-3p mmu-miR-17-5p mmu-miR-29b-3p mmu-miR-223-3p mmu-miR-20a-5p mmu-miR-93-5p mmu-miR-324-3p mmu-miR-129-1-3p mmu-miR-466m-3p mmu-miR-129-2-3p mmu-miR-466i-3p mmu-miR-703 mmu-miR-124-3p mmu-miR-466d-5p
mmu-miR-490-5p mmu-miR-539-3p mmu-miR-146a-5p mmu-miR-9-5p mmu-miR-150-5p mmu-miR-148a-3p mmu-miR-466h-5p mmu-miR-499-5p mmu-miR-1198-5p mmu-miR-344f-5p mmu-miR-5120 mmu-miR-362-3p mmu-miR-1892 mmu-miR-669f-3p mmu-miR-466k mmu-miR-362-5p mmu-miR-30e-5p mmu-miR-466m-5p mmu-miR-686 mmu-miR-30a-5p mmu-miR-466o-3p mmu-miR-342-3p mmu-miR-466a-5p mmu-miR-17-3p mmu-miR-511-3p
mmu-miR-19b-3p
